Transcription factor: ZNF432 (zinc finger protein 432)
Species: Homo sapiens
Database: ChEA3 tissue library, fibroblast
Content: genes co-expressed with the factor in samples of this tissue

Co-expressed genes (300):
RP11-455G16.1 SLC27A5 KLB CDH7 IHO1 AC005176.2 NSMCE1 TEX11 PCF11 PPP1R14D ABCG5 RP11-568K15.1 NSUN3 LTB4R2 SCN1A AP006285.1 AP006285.2 PDCD6IPP2 SLC35D1 RP11-691N7.6 FITM2 NDUFA7 TMEM213 EI24 TSEN2
TMEM51 DGKA FBXL18 ALDH16A1 SPDYE10 MTND4P30 ELOVL5 SAG TMC4 DYDC1 RHOG ZNF430 TRIM56 RP4-701O16.5 TM9SF1 RP11-198M15.1 PLA2G2C RP11-169L17.3 FLJ42102 AGMAT SULT2A1 ADH4 SPDYE9 PMPCA MTERF4
HNRNPA3P5 PCDHA9 RPL30P14 SPDYE11 SOCS7 CIBAR1P2 CYP4F11 QPCTL RP11-157G21.2 SLC19A4P RP11-331G2.6 MLXIPL TMPRSS4 GSDMA CCZ1 CYP8B1 MAU2 SVOP ELF3 CWC25 AL354828.2 ECHDC2 ADAM1B FOXF1 RP11-864N7.2
GNRHR2 NCMAP NISCH RPL30P15 MYLK3 ZNF383 METTL2B ZNF844 TCEA2 TLR5 SLC36A3 JAKMIP3 NPAP1P3 SLC60A1 STAP2 ARAP2 C1orf210 ANKRD44 HSPA4L MGC2752 RHBG RP11-680E19.1 TPTE2P1 CTD-3105H18.14 SLC13A4
DHFR2 GPR155 BCLAF3 WHAMMP3 LRRC37A5P APOA2 ATP1A4 LY9 RP11-44D5.1 ZNF440 RP11-730A19.5 ANKLE2 TLCD3B RETREG2 GALR1 LRRC36 PIGR MTCO1P2 TPSB2 CMB9-22P13.1 NMNAT1 ODAPH RPS6KA5 RSBN1 ARHGAP42P4
MILR1 KCNB1 GTF2IP11 WDR73 ZNF713 LILRA2 VN1R1 CCDC122 PHF6 FAM86EP RP11-358L22.2 SLAMF6 GNG4 DNAH17 CYP3A43 ZNF562 KIAA0586 OLA1P2 SIRPB2 ANGEL2 HTN1 AC009302.2 ADAM32 RP11-461G12.2 NAIF1
C15orf40 PDE4C CCDC30 ATP6V0D2 ANKS3 AP003068.18 ZNF799 SLC37A2 ZNF155 TTF1 FAM180B SYTL3 CRTC1 NR5A2 NIBAN3 CA14 TBX6 KLRD1 BTNL9 CTC-260F20.3 ZSCAN20 SCAND2P LINC02210 MGAT4C RPS23P7
ZNF567 LAT SPMIP8 PAPOLG C12orf76 ZNF283 PIGG ZNF583 RP11-849H4.2 MRPS17 LRIG2 SCARF1 GPN2 ZNF747 MDM4 GEMIN6 HEATR3 LAMP3 ZNF431 SPIB ITK CATSPERG AL353898.1 ZNF793 SFT2D3
PLIN5 UNGP1 RP5-1000K24.2 SPN XPNPEP3 TMPRSS11BNL RP11-507M3.1 FYB2 COX18 ZNF841 RP11-58E21.1 ASPA KBTBD3 RBM43 HES2 EFCAB5 RP11-820K3.3 PCDHA4 APOBEC3A TMEM40 NFATC2IP MTCO1P22 ZBTB8B BPIFB1 MANSC1
BDH1 ZFP30 COX19 ZNF492 GMFG FAM227A ZNF674 PCDHGA6 GIMAP2 RP1-102E24.1 ADGRD2 HNF4G INTU RP11-428G5.7 SH2D3A ZNF670-ZNF695 SDCCAG8 MAST1 NUDT6 MAGEA10 Z97634.3 SPTLC2 KLHL8 TSLIG3C MTBP
RDH13 DOCK8-AS1 SLC9A4 RNFT2 DNAH2 TTLL3 ATP6V0A2 TMEM116 RP11-809N15.3 CTD-2192J16.17 OCLN LAX1 FSD1L ZNF585A ZNF630 TRAPPC2 ZNF829 ZNF506 KIR3DX1 IRGQ RUFY2 FAM153B ZNF253 ZNF557 MTHFD2L
ZBP1 VIPR2 SERF1B HAMP ANKRD16 NOTCH4 DCDC1 ZNF606 RP5-1198O20.5 FSAF1 MED17 CAPS2 CSMD3 GYG2P1 TRIM13 SCAI MFAP1 ZNF665 SCN3B MEIOC PDHX PCDH11Y ZNF257 ZNF785 LRG1
